# maintenance of protein location in nucleus

Organism: Homo sapiens
Source: Harmonizome dataset GO Biological Process Annotations 2023
Set type: biological process
Association: gene-biological process associations from curated gene annotations
Measurement: association by literature curation

Any process in which a protein is maintained in the nucleus and prevented from moving elsewhere. These include sequestration within the nucleus, protein stabilization to prevent transport elsewhere and the active retrieval of proteins that escape the nucleus. (Gene Ontology, GO_0051457)

Genes (19):
- PARK7 (Parkinsonism associated deglycase)
- SUN1 (Sad1 and UNC84 domain containing 1)
- PML (PML nuclear body scaffold)
- SYNE1 (spectrin repeat containing nuclear envelope protein 1)
- BBS4 (Bardet-Biedl syndrome 4)
- BARD1 (BRCA1 associated RING domain 1)
- SKP1 (S-phase kinase associated protein 1)
- ARL2BP (ARF like GTPase 2 binding protein)
- SP100 (SP100 nuclear body protein)
- TAF8 (TATA-box binding protein associated factor 8)
- SUPT7L (SPT7 like, STAGA complex subunit gamma)
- ARL2 (ARF like GTPase 2)
- MORC3 (MORC family CW-type zinc finger 3)
- TAF3 (TATA-box binding protein associated factor 3)
- TOPORS (TOP1 binding arginine/serine rich protein, E3 ubiquitin ligase)
- CHCHD10 (coiled-coil-helix-coiled-coil-helix domain containing 10)
- HNRNPU (heterogeneous nuclear ribonucleoprotein U)
- RANGAP1 (Ran GTPase activating protein 1)
- SUN2 (Sad1 and UNC84 domain containing 2)

Link: http://amigo.geneontology.org/amigo/term/GO_0051457
